Organism: Homo sapiens
Source: Orphanet rare diseases and associated genes

Associated genes (1):
- INHBA (inhibin subunit beta A): disease-causing germline mutation(s), PMID:24302632

Disease: Adenocarcinoma of ovary
Identifier: ORPHA:213504
Parent terms: is a Malignant epithelial tumor of ovary
